Organism: Homo sapiens
Source: DisGeNET, all sources
Class: Neoplastic Process

Score 0.3 or more (20):
BCL2 EZH2 HLA-DRB1 BCL10 BCL6 IGH CREBBP KMT2D TNFRSF14 MTHFR KDSR MTR TYMS RRAGC ATP6V1B2 MYD88 TNFAIP3 ATP6AP1 EBF1 IFNA2

Score 0.1 to 0.3 (18):
HLA-DQB1, CCND1, MS4A1, CDKN2A, FCGR3A, HLA-DRB6, MME, MYC, PIK3CD, TP53, KRT20, AICDA, GRAMD1B, MTCO3P1, HLA-DPA2, TSBP1-AS1, LOC102723407, LOC102724971

Score below 0.1, mostly text-mined (439):
BCR, CD19, IRF4, TNF, PIK3CA, IGHV3-69-1, PIK3CB, PIK3CG, RTEL1, TSPO, CD40, IL4, NPR2, CDR3, KMT2B, SMUG1, IGHV3OR16-7, ZC3H12D, CXCR5, CASP3, CR2, FCER2, GBA1, IL10, MCL1,
MKI67, NOTCH2, IGHV3-52, IL21, PWWP3A, RBM45, PRIMA1, GCSAM, SLC35B2, H3P10, RHOH, ATM, BCL2L1, BCL3, BRCA2, CCND3, TNFRSF8, DAPK1, DDIT3, FCGR2A, HLA-DQA1, IL2, IL4R, STMN1, MGMT,
MLH1, ZAP70, ARID1A, BCL2L11, FOXP1, IL21R, MIB1, MEF2B, ALK, FAS, B2M, BMI1, BRCA1, BRAF, BTK, CD27, CD34, CD40LG, CD44, CD68, CDKN2B, DAP, DCK, EIF4EBP1, EPHA7,
ESR1, FCGR2B, MTOR, GSTP1, HLA-DPB1, IGKV@, IL2RA, ISG20, KRAS, LEP, LMO2, CD46, MNDA, NRAS, PAX5, PDCD1, PLK1, PTEN, REL, SDC1, SKP2, SLC7A4, SOX5, STAT6, VIM,
XRCC3, TCL1A, SOCS3, CD163, MRPL28, MALT1, SUB1, IGKV1-5, IGKV2-29, NXT1, CD274, IGK, PDCD1LG2, CARD11, SERPINA9, IL31, MIR142, MIR17, H3P9, NAT2, ABL1, ABL2, ACVRL1, AIF1, AKT1,
ALDH1A1, ALOX5, AMPH, ANPEP, ARR3, RERE, BAX, BCL2L2, BIK, PRDM1, BNIP3, SERPING1, C1QA, CASP9, CASR, RUNX1T1, CCNB1, CD247, CD6, CD28, CD37, CD38, ENTPD1, CD70, CDK3,
CDK4, CDKN1A, CDKN1B, CDKN1C, CDKN3, CDR1, CDR2, CGB3, AKR1C4, CHEK1, CHGB, CHIT1, CMA1, CCR1, CCR5, CNP, CR1, ATF2, MAPK14, CXADR, CD55, DNMT3B, DNTT, DOCK2, E2F2,
CTTN, EP300, EPHB2, ERBB4, ERCC1, ERCC2, ETS1, ETV3, FBP1, FH, FOXO1, FLT3, GAPDH, GDNF, GEM, CXCR3, GPT, GPX1, GSTM1, GSTT1, CFHR1, HLA-A, HLA-B, NR4A1, HRAS,
HSD11B2, HTC2, IRF8, IFI27, IFNA1, IFNA13, IFNG, IFNGR2, IL5, IL7R, CXCL8, IL12A, IL13, ITGAX, KDR, KIR2DS1, KIR3DL1, KIR3DL2, AFF3, LAG3, LAIR1, LCP2, LMNB1, LPL, LPP,
SMAD1, MBL2, MBP, MC1R, MDM2, KMT2A, NR3C2, MMP9, MSH2, MUC1, MYB, GADD45B, NAIP, NCAM1, NFKBIE, NOS1, NOS2, NOTCH1, NPY, ROR1, OGG1, PCNA, PDGFRA, PDGFRB, ABCB1,
PIM1, PMAIP1, PMCH, PON1, POU2AF1, POU2F2, PRKAR1A, PRKCE, MAPK1, PRSS1, PSMB1, PSMD9, PTPN6, PTPRJ, PVT1, RAD23B, RANBP2, RASA1, RB1, RING1, RPE65, RPS20, RXRB, CCL2, CCL5,
CCL22, CXCL12, SET, SRSF3, SLC2A1, SLC16A1, SLPI, SOX11, SPG7, SPN, STAT1, STAT3, STAT5A, ADAM17, TAL1, TAP2, TRBV20OR9-2, TRG, TGFB1, TGM2, TIA1, TLR2, TP73, TPT1, HSP90B1,
TRP-AGG2-5, TRPC1, TYRO3, TYRP1, UVRAG, VDR, VEGFA, WRN, XRCC1, XRCC4, CXCR4, GPANK1, NR4A3, USP9X, TRRAP, NR0B2, CDK10, TNFSF11, TP63, SOCS1, TNFRSF25, TNFSF13, TNFSF10, TNFRSF10A, SOCS2,
SLC7A7, MSC, KLF4, NAPSA, TCL1B, CROCC, USP34, CLSTN3, NR1I3, HDAC6, BCL2L10, ABCB6, EDIL3, NAMPT, TRIM13, KLF2, CIB1, ZNRD2, PDLIM5, CD226, DCTN6, GNA13, TNFSF13B, MASP2, CFHR3,
CKAP4, WWP2, CORO1A, MLXIP, SPART, TBC1D9, MDN1, SYNE1, SIRT1, CBX7, SUZ12, PATZ1, PART1, BBC3, HPGDS, MCAT, EML4, IGHV3-48, MCTS1, DROSHA, MYLIP, ICOS, IL22, FOXP3, TMED7,
LEF1, MZB1, IL23A, GDE1, CD244, BCL11A, IL17D, RHOF, TET2, MYDGF, PCDHGA3, PLSCR4, BACH2, ERVK-6, PERP, NSD1, PAPOLG, CFHR5, DEFB126, HVCN1, KLHL6, MYOZ3, CGB5, CGB8, BMS1P20,
TMEM54, SLC26A8, SLC16A10, IL31RA, SLCO6A1, SIRPA, NRG4, BTLA, NKX6-3, MARCHF8, IL27, P2RY8, CLEC4D, TICAM2, GSTK1, LOC390714, MIRLET7I, MIR150, MIR155, MIR19A, MIR20A, MIR223, MIR29C, MIR31, MIR34A,
MIR93, MIR17HG, MIR202, MIR494, CXADRP1, MIR618, TMED7-TICAM2, BCL2L2-PABPN1, COMMD3-BMI1, SAMD9L, LOC105379528, ERVK-32, H3P23, H3P47

Disease: Lymphoma, Follicular
UMLS: C0024301
